Transcription factor: SKN7 (kinase-regulated stress-responsive transcription factor SKN7)
Organism: Saccharomyces cerevisiae
Source: TFLink, small- and large-scale evidence

Targets (1009):
AAC1 AAD16 AAT2 ABF2 ABP1 ABP140 ACA1 ACC1 ACO1 ACO2 ACT1 ADA2 ADE1 ADE12 ADE13 ADE17 ADE3 ADE5 ADE6 ADH1 ADH3 ADI1 ADK1 ADO1 ADP1
AFG2 AFR1 AFT2 AGA1 AGA2 AGP1 AHP1 AIM26 AIM36 AIM45 AKR2 ALA1 ALD2 ALD5 ALD6 ALG7 ALT1 AMD2 AMN1 ANS1 APC1 APE3 API2 APL5 APQ12
APT2 AQY1 ARA2 ARC1 ARF2 ARG1 ARG3 ARG4 ARG80 ARO8 ASC1 ASF1 ASG7 ASK10 ASN2 ATG40 ATG41 ATP1 ATP10 ATP14 ATP18 ATP19 ATP2 ATR1 ATX1
AVT3 BAP2 BAP3 BAR1 BAT1 BAT2 BBP1 BCD1 BDH1 BEM2 BER1 BET3 BFR1 BIM1 BLS1 BMH1 BMT2 BNA2 BNA4 BOI2 BRE2 BRP1 BSC1 BTS1 BUD21
BUD22 BUD27 BUD9 BUL2 CAF20 CAM1 CAP1 CAR1 CAR2 CAT2 CBF2 CCC1 CCP1 CCT6 CCW12 CDC19 CDC36 CDC48 CET1 CHC1 CHS1 CHS3 CIN1 CIN4 CIS3
CIT1 CIT2 CIT3 CLB1 CLN1 CLN2 CNL1 COA4 COP1 COS1 COS5 COX15 COX17 COX19 CPR1 CPR3 CQD2 CRG1 CRN1 CRR1 CSI2 CTH1 CTK3 CTR1 CTT1
CUE3 CUE4 CUP9 CWC25 CWP1 CWP2 CYC3 CYS3 CYS4 CYT2 DAK1 DAK2 DAL7 DBP10 DBP5 DDI2 DDR2 DDR48 DED1 DED81 DEF1 DIA3 DID2 DNM1 DON1
DOT6 DPM1 DPS1 DRE2 DSK2 DSS1 DUG1 DYS1 EAR1 ECL1 ECM3 ECM33 EDC2 EDS1 EEB1 EFB1 EFM4 EGD1 ELO1 ELP6 EMC5 ENB1 ENO1 ENV9 EPT1
ERG1 ERG10 ERG11 ERG13 ERG25 ERG6 ERG9 ERP6 ERV46 ESL2 EXG1 FAR1 FAS1 FAS2 FBA1 FCY2 FET4 FIS1 FIT3 FKS1 FKS3 FLC1 FLO1 FLO11 FLO9
FMC1 FMP27 FMP48 FPR2 FRD1 FRE1 FRE4 FRE5 FRS1 FRS2 FUM1 FUS1 FUS2 FYV10 GAP1 GAS1 GAS2 GAS5 GAT1 GAT2 GCD10 GCD11 GDH3 GEP3 GET3
GGA1 GGC1 GIC2 GID8 GIP3 GIS4 GIT1 GLC7 GLN1 GLN4 GLY1 GND1 GNP1 GPD2 GPG1 GPH1 GPM1 GPP1 GPP2 GPT2 GPX2 GRE2 GRH1 GRS1 GSC2
GSH1 GSH2 GSP1 GSY2 GTO3 GTR1 GTT3 GUA1 GUK1 GUS1 GUT2 GVP36 GYP1 HAA1 HAL1 HAP4 HEF3 HEK2 HEM12 HER1 HHF1 HHT1 HIS4 HLR1 HMF1
HMI1 HMLALPHA1 HMRA1 HMS1 HMS2 HMX1 HNM1 HO HOG1 HOM2 HOR7 HOS2 HOT1 HOT13 HPF1 HPT1 HRI1 HRT3 HSC82 HSP104 HSP12 HSP26 HSP30 HSP42 HSP60
HSP78 HSP82 HUG1 HUL5 HXK1 HXK2 HXT11 HXT12 HXT13 HXT14 HXT17 HXT6 HXT9 IBA57 IBD2 ICP55 ICS2 ICT1 ICY1 IDH2 IDP1 IES5 IES6 IGD1 ILS1
ILV2 ILV5 ILV6 IMA2 IMA3 IMA4 IMD1 IMD2 IME1 IME2 IMG2 INO1 IOC4 IPP1 IRA2 IRC15 IRC25 ISA1 ISF1 ISU1 ISU2 ISW2 ITC1 ITT1 IXR1
JHD2 JSN1 KAE1 KAP123 KAR2 KCC4 KDX1 KES1 KNH1 KNS1 KOG1 KRE1 KRE6 KRS1 KTI11 KTI12 KTR2 LAC1 LAP2 LAT1 LCB3 LCB4 LCL1 LEA1 LEU1
LEU2 LEU5 LGE1 LIP2 LOT5 LPX1 LSB3 LSB6 LSM2 LSM3 LST8 LTP1 LTV1 LYS1 LYS2 LYS20 LYS21 LYS9 MAK32 MAM3 MAM33 MATALPHA1 MBF1 MCD1 MCM7
MDG1 MDH2 MDJ1 MDM35 MDY2 MEC3 MED4 MEK1 MEP3 MET1 MET10 MET12 MET13 MET16 MET17 MET2 MET6 MF(ALPHA)1 MF(ALPHA)2 MFA1 MFA2 MGA1 MGM101 MGR1 MGS1
MHP1 MIR1 MIT1 MLP1 MMF1 MMP1 MMS4 MNN1 MNN2 MOD5 MOT1 MOT3 MPT5 MRK1 MRP8 MRPL31 MRPL4 MRPS16 MRPS8 MRS1 MRS4 MRX11 MSB2 MSC1 MSF1
MSN2 MSN4 MSR1 MSS11 MST1 MTC3 MTL1 MVB12 MVD1 NAP1 NCA3 NCE102 NCP1 NDE1 NEJ1 NEM1 NEW1 NHP10 NIS1 NMA1 NOP10 NOP8 NPL3 NQM1 NRG1
NRG2 NRT1 NSE3 OAC1 OCA5 OCH1 OLA1 OLE1 OPT2 OST5 OTU2 OXA1 OYE2 PAB1 PAC11 PAH1 PAI3 PAU23 PBI2 PCK1 PCL1 PCL2 PCL7 PCT1 PDA1
PDC1 PDI1 PDR11 PDR15 PDR5 PDS5 PEA2 PEP4 PES4 PET117 PET122 PET9 PFK1 PFK27 PGK1 PGM1 PHD1 PHM7 PHO12 PHO3 PHO5 PHO85 PHO91 PIL1 PIR1
PIR3 PKP1 PLB1 PLB2 PLB3 PMA1 PMC1 PMP1 PMP2 PMU1 PNC1 PNS1 POL32 POP3 POR1 POR2 POX1 PRE1 PRI1 PRI2 PRM4 PRM5 PRP16 PRP39 PRP9
PRX1 PRY1 PRY2 PSA1 PSO2 PST2 PSY2 PTC1 PTC5 PTC6 PTP2 PTP3 PTR2 PUF3 PUN1 PUS9 PUT2 PUT4 PXR1 PYC1 PYK2 QCR10 QDR2 RAD34 RAD53
RAS2 RAX2 RBA50 RBD2 RCF2 RCK1 RDI1 RDL1 RET1 REV7 RGA2 RGI2 RGS2 RHB1 RHO3 RIB1 RIB4 RIM11 RIM20 RKI1 RME1 RMI1 RMR1 RNH201 RNR4
ROG3 ROX1 ROY1 RPA135 RPA14 RPA34 RPB10 RPC10 RPC40 RPC82 RPG1 RPI1 RPL10 RPL11A RPL12A RPL12B RPL15B RPL16A RPL17A RPL17B RPL1B RPL20B RPL23A RPL24A RPL24B
RPL25 RPL26A RPL26B RPL27A RPL28 RPL29 RPL3 RPL30 RPL31A RPL31B RPL32 RPL33A RPL33B RPL34A RPL35B RPL37A RPL37B RPL38 RPL39 RPL40B RPL41A RPL41B RPL42A RPL42B RPL4B
RPL5 RPL6A RPL7A RPL8A RPL8B RPL9A RPL9B RPM2 RPN1 RPN4 RPP0 RPP1A RPP2A RPP2B RPS0B RPS10A RPS10B RPS11B RPS15 RPS16B RPS17B RPS1A RPS1B RPS2 RPS21A
RPS21B RPS22B RPS24B RPS25A RPS25B RPS29A RPS29B RPS3 RPS30A RPS30B RPS31 RPS4A RPS4B RPS5 RPS6A RPS6B RPS8B RPS9A RPS9B RRD1 RRP14 RRP5 RRT14 RRT5 RRT6
RRT8 RSC6 RSF2 RSM19 RSM7 RTC2 RTN1 RTS3 RUP1 RXT3 SAC6 SAD1 SAG1 SAM1 SAM2 SAM3 SAM4 SAP4 SBH2 SBP1 SCM4 SCP160 SCT1 SCW10 SCW4
SDC25 SDH1 SDL1 SDP1 SDS23 SEC14 SEC3 SEC39 SEC53 SED1 SEG1 SEM1 SES1 SET4 SFG1 SFH1 SFH5 SFK1 SFL1 SGA1 SGS1 SGT2 SGV1 SHB17 SHE10
SHM2 SHQ1 SIL1 SIP18 SIP2 SIS1 SIT1 SKN1 SKN7 SKS1 SLD3 SLM4 SLT2 SMF1 SMK1 SMT3 SNA2 SND1 SND3 SNP1 SNQ2 SNZ2 SNZ3 SOD1 SOD2
SOK1 SOK2 SOL2 SOL4 SOR1 SPC2 SPE2 SPE3 SPE4 SPH1 SPI1 SPO1 SPO20 SPO22 SPP381 SPR1 SRB7 SRL1 SRO77 SRP40 SRP68 SRV2 SRX1 SSA1 SSA2
SSA4 SSC1 SSE1 SSE2 SSK22 SSP1 SST2 SSU1 SSY5 SSZ1 STB4 STE18 STE2 STE20 STE3 STI1 STL1 STM1 STO1 STP4 STR3 STT3 SUB2 SUC2 SUE1
SUR2 SUR7 SUT1 SUT2 SVS1 SWD2 SWI1 SWP1 SWT1 SYG1 TAH1 TAH11 TAL1 TBF1 TCB2 TDA6 TDH1 TDH2 TDH3 TEC1 TEF4 TEM1 TFG1 TFG2 THI7
THI72 THO1 THR1 THR4 THS1 TIF3 TIF5 TIM21 TIM22 TIM23 TIM50 TIM8 TIP1 TIP20 TIP41 TIR1 TIR2 TIR3 TIR4 TMA10 TMA17 TMA19 TMA23 TOD6 TOM5
TOM7 TOS2 TOS6 TOS8 TPI1 TPK2 TPO1 TPO2 TPO3 TPO4 TPS1 TPS2 TPS3 TRM13 TRM8 TRP1 TRP5 TRR1 TRS20 TRX1 TRX2 TSA1 TSA2 TSL1 TUB1
TUB2 TVP18 TY1A-GR1 TY1A-PR3 TY1B-GR1 TY1B-LR1 TY1B-PR3 TY2A-OR2 TY2B-OR2 TY3B-I TY4B-J TYE7 TYS1 UBA1 UBP11 UBX6 UFO1 UGP1 UIP5 ULP1 UME1 UPS2 URA1 URA2 URA3
URA4 URA7 USA1 USV1 UTH1 UTR2 UTR4 VAM10 VAM3 VAS1 VID27 VMA1 VMA4 VOA1 VPS1 VPS4 VPS53 VPS54 VTC3 VTC4 WRS1 WSC2 WSC4 WTM1 WWM1
XBP1 XRN1 YAH1 YAP1 YAP5 YAP6 YBT1 YCK1 YCK3 YCT1 YEF3 YEH1 YEH2 YET2 YHB1 YKE2 YND1 YNK1 YOR1 YPS1 YPS3 YPT11 YPT32 YRB1 YRF1-5
YRO2 ZAP1 ZEO1 ZPR1 ZPS1 ZRT3 ZTA1 ZUO1 ZWF1
